Curated Gene Ontology annotations of one organism
Evidence codes: IMP mutant phenotype

male mating behavior (biological process, GO:0060179)
- Avpr1a (Vasopressin V1a receptor): involved in, IMP PMID:15201909

Organism: Microtus montanus
